# MP:0010760 abnormal macrophage chemotaxis

Organism: Mus musculus
Source: Enrichr library MGI Mammalian Phenotype 2017
Set type: genes associated with a phenotype

Genes (15):
CCL13, Ccr2, Cmklr1, Cnn2, Glb1, Ifng, Inpp5d, Mdk, Mmp28, Mpz, Pon2, Cd36, Spp1, Tax1bp1, Tlr4
